DG(18:3(9Z,12Z,15Z)/20:2(11Z,14Z)/0:0)
Homo sapiens, Harmonizome dataset HMDB Metabolites of Enzymes

Link: http://www.hmdb.ca/metabolites/HMDB07312
Set type: metabolite
Association: protein-metabolite associations by manual literature curation
Measurement: association by literature curation

Genes (120):
- AGK (acylglycerol kinase)
- AKAP13 (A-kinase anchoring protein 13)
- ARAF (A-Raf proto-oncogene, serine/threonine kinase)
- ARHGAP29 (Rho GTPase activating protein 29)
- ARHGAP45 (Rho GTPase activating protein 45)
- ARHGEF2 (Rho/Rac guanine nucleotide exchange factor 2)
- ARHGEF28 (Rho guanine nucleotide exchange factor 28)
- AWAT1 (acyl-CoA wax alcohol acyltransferase 1)
- AWAT2 (acyl-CoA wax alcohol acyltransferase 2)
- BRAF (B-Raf proto-oncogene, serine/threonine kinase)
- CDC42BPA (CDC42 binding protein kinase alpha)
- CDC42BPB (CDC42 binding protein kinase beta)
- CDC42BPG (CDC42 binding protein kinase gamma)
- CDIPT (CDP-diacylglycerol--inositol 3-phosphatidyltransferase)
- CDS1 (CDP-diacylglycerol synthase 1)
- CDS2 (CDP-diacylglycerol synthase 2)
- CEL (carboxyl ester lipase)
- CHN1 (chimerin 1)
- CHN2 (chimerin 2)
- CHPT1 (choline phosphotransferase 1)
- CIT (citron rho-interacting serine/threonine kinase)
- DAGLA (diacylglycerol lipase alpha)
- DAGLB (diacylglycerol lipase beta)
- DEF8 (differentially expressed in FDCP 8 homolog)
- DGAT1 (diacylglycerol O-acyltransferase 1)
- DGAT2 (diacylglycerol O-acyltransferase 2)
- DGAT2L6 (diacylglycerol O-acyltransferase 2 like 6)
- DGKA (diacylglycerol kinase alpha)
- DGKB (diacylglycerol kinase beta)
- DGKD (diacylglycerol kinase delta)
- DGKE (diacylglycerol kinase epsilon)
- DGKG (diacylglycerol kinase gamma)
- DGKH (diacylglycerol kinase eta)
- DGKI (diacylglycerol kinase iota)
- DGKK (diacylglycerol kinase kappa)
- DGKQ (diacylglycerol kinase theta)
- DGKZ (diacylglycerol kinase zeta)
- GAL3ST1 (galactose-3-O-sulfotransferase 1)
- GMIP (GEM interacting protein)
- KSR1 (kinase suppressor of ras 1)
- KSR2 (kinase suppressor of ras 2)
- LIPC (lipase C, hepatic type)
- LIPE (lipase E, hormone sensitive type)
- LIPF (lipase F, gastric type)
- LIPG (lipase G, endothelial type)
- LPL (lipoprotein lipase)
- MOGAT1 (monoacylglycerol O-acyltransferase 1)
- MOGAT2 (monoacylglycerol O-acyltransferase 2)
- MOGAT3 (monoacylglycerol O-acyltransferase 3)
- MYO9A (myosin IXA)
- MYO9B (myosin IXB)
- PCYT1A (phosphate cytidylyltransferase 1A, choline)
- PDZD8 (PDZ domain containing 8)
- PGS1 (phosphatidylglycerophosphate synthase 1)
- PITPNM1 (phosphatidylinositol transfer protein membrane associated 1)
- PLCB1 (phospholipase C beta 1)
- PLCB2 (phospholipase C beta 2)
- PLCB3 (phospholipase C beta 3)
- PLCB4 (phospholipase C beta 4)
- PLCD1 (phospholipase C delta 1)
- PLCD3 (phospholipase C delta 3)
- PLCD4 (phospholipase C delta 4)
- PLCE1 (phospholipase C epsilon 1)
- PLCG1 (phospholipase C gamma 1)
- PLCG2 (phospholipase C gamma 2)
- PLCH1 (phospholipase C eta 1)
- PLCH2 (phospholipase C eta 2)
- PLCZ1 (phospholipase C zeta 1)
- PLEKHM1 (pleckstrin homology and RUN domain containing M1)
- PLEKHM1P1 (pleckstrin homology and RUN domain containing M1 pseudogene 1)
- PLEKHM3 (pleckstrin homology domain containing M3)
- PLPP1 (phospholipid phosphatase 1)
- PLPP2 (phospholipid phosphatase 2)
- PLPP3 (phospholipid phosphatase 3)
- PNLIP (pancreatic lipase)
- PNLIPRP1 (pancreatic lipase related protein 1)
- PNLIPRP2 (pancreatic lipase related protein 2 (gene/pseudogene))
- PNLIPRP3 (pancreatic lipase related protein 3)
- PNPLA2 (patatin like domain 2, triacylglycerol lipase)
- PNPLA3 (patatin like domain 3, 1-acylglycerol-3-phosphate O-acyltransferase)
- PNPLA4 (patatin like domain 4, phospholipase and triacylglycerol lipase)
- PRKCA (protein kinase C alpha)
- PRKCB (protein kinase C beta)
- PRKCD (protein kinase C delta)
- PRKCE (protein kinase C epsilon)
- PRKCG (protein kinase C gamma)
- PRKCH (protein kinase C eta)
- PRKCI (protein kinase C iota)
- PRKCQ (protein kinase C theta)
- PRKCZ (protein kinase C zeta)
- PRKD1 (protein kinase D1)
- PRKD2 (protein kinase D2)
- PRKD3 (protein kinase D3)
- RACGAP1 (Rac GTPase activating protein 1)
- RAF1 (Raf-1 proto-oncogene, serine/threonine kinase)
- RAPGEF2 (Rap guanine nucleotide exchange factor 2)
- RASGRP1 (RAS guanyl releasing protein 1)
- RASGRP2 (RAS guanyl releasing protein 2)
- RASGRP3 (RAS guanyl releasing protein 3)
- RASGRP4 (RAS guanyl releasing protein 4)
- RASSF1 (Ras association domain family member 1)
- RASSF5 (Ras association domain family member 5)
- ROCK1 (Rho associated coiled-coil containing protein kinase 1)
- ROCK2 (Rho associated coiled-coil containing protein kinase 2)
- SGMS1 (sphingomyelin synthase 1)
- SGMS2 (sphingomyelin synthase 2)
- SNTG1 (syntrophin gamma 1)
- STAC (SH3 and cysteine rich domain)
- STAC2 (SH3 and cysteine rich domain 2)
- STAC3 (SH3 and cysteine rich domain 3)
- TNS2 (tensin 2)
- TRPC3 (transient receptor potential cation channel subfamily C member 3)
- TRPC6 (transient receptor potential cation channel subfamily C member 6)
- TRPC7 (transient receptor potential cation channel subfamily C member 7)
- UNC13A (unc-13 homolog A)
- UNC13B (unc-13 homolog B)
- UNC13C (unc-13 homolog C)
- VAV1 (vav guanine nucleotide exchange factor 1)
- VAV2 (vav guanine nucleotide exchange factor 2)
- VAV3 (vav guanine nucleotide exchange factor 3)
